CSK (C-terminal Src kinase)
Homo sapiens, KEA3, HIPPIE library

Content: binding partners from HIPPIE

Interacting proteins (142):
ACACA, ADRB2, AKT1, AKT2, ARRB1, ARRB2, ATXN2L, BAG2, CAV1, CBL, CCDC6, CCT5, CCT8, CD244, CD247, CD3E, CD44, CDC37, CDH5, CDK5, CDK9, CEP152, CLIC4, CREBBP, CSK,
DAB2, DAG1, DBT, DCD, DDX6, DNASE1L2, DOK1, DOK3, EGFR, EIF4E, ELAVL1, ERBB2, ERBB3, FAU, FGR, FHL2, FRK, FYN, G3BP1, GFAP, GJA1, GRB2, GSN, H1-2, HCK,
HNRNPK, HSCB, HSP90AA1, HSP90AB1, HSPA5, HSPA8, HSPA9, ID3, IGF1R, ILKAP, INSR, IRS4, JUN, KHDRBS1, KRT90P, LAIR1, LCK, LYN, MATK, MCCC2, MCM2, NEFH, PAG1, PARD3, PCBP2,
PCCB, PDCD6, PDPK1, PECAM1, PLD2, PRKAA1, PRKACA, PRKCD, PRSS3, PSMD9, PTK2, PTPN12, PTPN18, PTPN22, PTPRB, PTPRC, PTPRG, PTPRJ, PTPRK, PTPRO, PTPRZ1, PXN, RAN, RASA1, RGS16,
RPL22, RPL23, RPL23A, RPL31, RPL35, RPL36A, RPL37, RPL37A, RPS13, RPS2, RPS23, RPS24, RPS27, RPS29, RPS3A, RPS4X, S100A9, SCARB1, SCARB2, SDC3, SHC1, SINHCAF, SIT1, SNW1, SRC,
STK24, STK4, TGFB1I1, TLR3, TNK2, TNRC6B, TNS1, TNS2, TNS3, TRAP1, TUBB4B, UBASH3B, VIM, YKT6, ZAP70, ZNF212, ZNF507
